# Generalized periodontitis

Organism: Homo sapiens
Source: Enrichr library DisGeNET
Set type: genes associated with a disease
Resource: https://www.disgenet.org

Genes (9):
- CAMP (cathelicidin antimicrobial peptide)
- CCR5 (C-C motif chemokine receptor 5)
- DEFB103A (defensin beta 103A)
- DEFB103B (defensin beta 103B)
- DEFB4A (defensin beta 4A)
- DEFB4B (defensin beta 4B)
- GPR141 (G protein-coupled receptor 141)
- IL1RN (interleukin 1 receptor antagonist)
- NME8 (NME/NM23 family member 8)
